Organism: Rattus norvegicus
Source: Rat Genome Database disease ontology annotations
Evidence codes: ISO sequence orthology

Genes annotated directly (50):
- Aldh1b1 (aldehyde dehydrogenase 1 family, member B1): ISO from ClinVar PMID:25741868
- Ank2 (ankyrin 2): ISO from ClinVar PMID:25741868
- Ank3 (ankyrin 3): ISO from ClinVar PMID:25741868
- Ap2m1 (adaptor related protein complex 2 subunit mu 1): ISO from ClinVar PMID:25741868
- Brsk2 (BR serine/threonine kinase 2): ISO from ClinVar
- Cacng2 (calcium voltage-gated channel auxiliary subunit gamma 2): ISO from ClinVar PMID:25741868
- Champ1 (chromosome alignment maintaining phosphoprotein 1): ISO from ClinVar PMID:25741868
- Chd1 (chromodomain helicase DNA binding protein 1): ISO from ClinVar PMID:25741868
- Chd2 (chromodomain helicase DNA binding protein 2): ISO from ClinVar PMID:23708187
- Chd8 (chromodomain helicase DNA binding protein 8): ISO from ClinVar PMID:25741868
- Clcn3 (Cl-/H+ antiporter 3): ISO from ClinVar PMID:25741868
- Cnot1 (CCR4-NOT transcription complex, subunit 1): ISO from ClinVar PMID:25741868
- Cnot3 (CCR4-NOT transcription complex, subunit 3): ISO from ClinVar PMID:25741868
- Cntn2 (contactin 2): ISO from ClinVar PMID:25741868
- Csde1 (cold shock domain containing E1): ISO from ClinVar PMID:25741868
- Ctnnd2 (catenin delta 2): ISO from ClinVar PMID:25741868
- Ctr9 (CTR9 component of Paf1/RNA polymerase II complex): ISO from ClinVar PMID:25741868
- Cul3 (cullin 3): ISO from ClinVar PMID:25741868
- Cyfip2 (cytoplasmic FMR1 interacting protein 2): ISO from ClinVar PMID:25741868
- Dpp6 (dipeptidyl peptidase like 6): ISO from ClinVar PMID:25741868
- Dyrk1a (dual specificity tyrosine phosphorylation regulated kinase 1A): ISO from ClinVar PMID:24088041; ISO from ClinVar PMID:25741868
- Epb41l1 (erythrocyte membrane protein band 4.1-like 1): ISO from ClinVar PMID:25741868
- Gigyf1 (GRB10 interacting GYF protein 1): ISO from ClinVar PMID:25741868
- Grin2a (glutamate ionotropic receptor NMDA type subunit 2A): ISO from ClinVar PMID:28492532
- Grin2b (glutamate ionotropic receptor NMDA type subunit 2B): ISO from ClinVar PMID:23020937; ISO from ClinVar PMID:25741868
- Hecw2 (HECT, C2 and WW domain containing E3 ubiquitin protein ligase 2): ISO from ClinVar PMID:25741868
- Kcnq2 (potassium voltage-gated channel subfamily Q member 2): ISO from ClinVar PMID:11175290; ISO from ClinVar PMID:11690625; ISO from ClinVar PMID:14534157
- Lhx2 (LIM homeobox 2): ISO from ClinVar PMID:25741868
- Lonp1 (lon peptidase 1, mitochondrial): ISO from ClinVar PMID:25741868
- Nckap1 (NCK-associated protein 1): ISO from ClinVar PMID:25741868
- Nr4a2 (nuclear receptor subfamily 4, group A, member 2): ISO from ClinVar
- Nrxn1 (neurexin 1): ISO from ClinVar PMID:25741868
- Nudt2 (nudix hydrolase 2): ISO from ClinVar PMID:25741868
- Pnpla8 (patatin like domain 8, phospholipase A2): ISO from ClinVar PMID:25741868
- Ppp2r1a (protein phosphatase 2 scaffold subunit A alpha): ISO from ClinVar PMID:25741868
- Ptpn4 (protein tyrosine phosphatase, non-receptor type 4): ISO from ClinVar PMID:25741868
- Scaf4 (SR-related CTD-associated factor 4): ISO from ClinVar PMID:25741868
- Scn1a (sodium voltage-gated channel alpha subunit 1): ISO from ClinVar PMID:17576681
- Scn2a (sodium voltage-gated channel alpha subunit 2): ISO from OMIM; ISO from ClinVar PMID:11326335; ISO from ClinVar PMID:11371648
- Scn8a (sodium voltage-gated channel alpha subunit 8): ISO from ClinVar PMID:15525788
- Shank1 (SH3 and multiple ankyrin repeat domains 1): ISO from ClinVar PMID:25741868
- Shank2 (SH3 and multiple ankyrin repeat domains 2): ISO from ClinVar PMID:25741868
- Syngap1 (synaptic Ras GTPase activating protein 1): ISO from ClinVar
- Taf1c (TATA-box binding protein associated factor, RNA polymerase 1 subunit C): ISO from ClinVar PMID:25741868
- Tcf7l2 (transcription factor 7 like 2): ISO from ClinVar PMID:25741868
- Wdfy3 (WD repeat and FYVE domain containing 3): ISO from ClinVar PMID:25741868
- Wdr47 (WD repeat domain 47): ISO from ClinVar PMID:25741868
- Xpo1 (exportin 1): ISO from ClinVar PMID:25741868
- Ythdf3 (YTH N6-methyladenosine RNA binding protein F3): ISO from ClinVar PMID:25741868
- Zfp292 (zinc finger protein 292): ISO from ClinVar PMID:25741868

Disease: developmental and epileptic encephalopathy 11
A developmental and epileptic encephalopathy characterized by infantile onset of refractory seizures, delayed neurologic development, and persistent neurologic abnormalities that has material basis in heterozygous mutation in the SCN2A gene on chromosome 2q24.
Identifier: DOID:0080421
Synonyms: DEE11; early infantile epileptic encephalopathy 11; EIEE11; SCN2A-RELATED GENERALIZED EPILEPSY WITH FEBRILE SEIZURES PLUS
Parent terms: is a early infantile epileptic encephalopathy; is a autosomal dominant disease; is a developmental and epileptic encephalopathy
